# xq28

Organism: Homo sapiens
Source: Harmonizome dataset GeneRIF Biological Term Annotations
Set type: biological term
Association: gene-biological term associations from literature-supported statements describing functions of genes
Measurement: association by literature curation

Genes (13):
AVPR2, CSAG2, F8, IKBKG, IRAK1, L1CAM, LOC390998, MECP2, MIR224, RAB39B, RPL10, SLC6A8, TAFAZZIN
